Organism: Mus musculus
Source: Alliance of Genome Resources disease annotations
Evidence codes: IEA electronic annotation

Associated genes (1):
- Hpd (4-hydroxyphenylpyruvic acid dioxygenase): implicated via orthology, IEA based on HPD (Hsa)

Disease: hawkinsinuria
An amino acid metabolic disorder characterized by a defect in tyrosine metabolism with transient metabolic acidosis and tyrosinemia that improves with a phenylalanine and tyrosine restricted diet and presence of the hawksin metabolite in the urine throughout life that has material basis in heterozygous mutation in HPD on chromosome 12q24.31.
Identifier: DOID:0111362
Synonyms: 4-alpha-hydroxyphenylpyruvate hydroxylase deficiency; 4-HPPD deficiency; 4-hydroxyphenylpyruvic acid dioxygenase deficiency
Parent terms: is a autosomal dominant disease; is a tyrosinemia
